# regulation of MAPK cascade

Organism: Schizosaccharomyces pombe
Source: Gene Ontology annotations
Aspect: biological process
Evidence codes: IBA biological aspect of ancestor

Any process that modulates the frequency, rate or extent of signal transduction mediated by the MAP kinase (MAPK) cascade.

Genes annotated directly (2):
- shk1 (PAK-like kinase Shk1): involved in, IBA
- shk2 (PAK-like kinase Shk2): involved in, IBA

Further genes annotated to more specific terms (36):
map2, rga7, mam2, cpc2, ste7, ste4, mfm2, ptc3, rgs1, ptc1, ste6, gpa1, tpx1, pmp1, mfm3, sxa2, mcs4, tdh1, pck1, rgf1, ras1, pom1, mak3, mfm1, ptc4,
rnc1, pyp2, rho2, rga4, mpr1, map3, pck2, mak2, mtl2, pyp1, rho1

Identifier: GO:0043408
Synonyms: regulation of MAP kinase cascade; regulation of MAP kinase kinase kinase cascade; regulation of MAPKKK cascade; regulation of mitogen activated protein kinase cascade; regulation of mitogen activated protein kinase kinase kinase cascade; regulation of mitogen-activated protein kinase cascade
Parent terms: is a regulation of intracellular signal transduction
Regulates: regulates MAPK cascade
Child terms with annotated genes: regulation of stress-activated MAPK cascade (13); negative regulation of MAPK cascade (14); positive regulation of MAPK cascade (24); regulation of pheromone response MAPK cascade (14); regulation of p38MAPK cascade (13)
